L-methionine:glyoxylate transaminase activity
Bos taurus, Gene Ontology annotations

Catalysis of the reaction: glyoxylate + L-methionine = 4-methylsulfanyl-2-oxobutanoate + glycine.

Identifier: GO:0050094
Synonyms: methionine-glyoxylate transaminase activity
Parent terms: is a L-methionine:oxo-acid transaminase activity
Aspect: molecular function
Evidence codes: IEA electronic annotation; ISS sequence or structural similarity

Genes annotated directly (2):
- AADAT (aminoadipate aminotransferase): enables, IEA; ISS
- A0AAA9S9L4: enables, IEA
